Organism: Mus musculus
Source: Alliance of Genome Resources curated wild-type expression
Aspect: anatomical structure
Further genes annotated only to more specific terms: 4208

Genes expressed here (273):
- Abcb10: (TS21, RNA in situ) PMID:10835348
- Acvr1: (TS20, RNA in situ) PMID:7577669
- Adamts9: (TS20, RNA in situ) PMID:15939373
- Adamtsl2 (ADAMTS-like 2): (TS25, immunohistochemistry) PMID:17509843; (TS25, RNA in situ) PMID:17509843
- Adgre5: (TS23, RNA in situ) PMID:21267068
- Adm: (TS22, immunohistochemistry) PMID:9724050; (TS21, immunohistochemistry) PMID:9724050; 3 more
- Aebp1: (TS23, immunohistochemistry) PMID:11438679; (TS17, immunohistochemistry) PMID:15749083
- Aire: (TS22, RNA in situ) PMID:12466854
- Akr1b1 (aldo-keto reductase family 1 member B): (TS24, RNA in situ) PMID:15226823
- Alk: (TS24, immunohistochemistry) PMID:16458083; (TS22, immunohistochemistry) PMID:16458083; 1 more
- Alx3: (TS15, RNA in situ) PMID:11641221
- Alx4 (aristaless-like homeobox 4): (TS16, RNA in situ) PMID:11641221
- Amelx: (TS19, immunohistochemistry) PMID:19097165
- Anxa5: (TS23, knock-in reporter) PMID:11731255
- App: (TS22, RNA in situ) PMID:12466854
- Arf4: (TS23, RNA in situ) PMID:21267068
- Arnt: (TS23, RNA in situ) PMID:12502753; (TS25, RNA in situ) PMID:12502753; 1 more
- Arnt2: (TS23, RNA in situ) PMID:12502753; (TS21, RNA in situ) PMID:12502753
- Atp5pf: (TS22, RNA in situ) PMID:12466854
- Atp5po: (TS22, RNA in situ) PMID:12466854
- Axl: (TS23, RNA in situ) PMID:21267068
- Bglap: (TS26, northern) PMID:9182763
- Bglap2: (TS26, northern) PMID:9182763
- Bmp2: (TS19, RNA in situ) PMID:17066377
- Bmp8a: (TS21, RNA in situ) PMID:9070944
- Bmpr1a: (TS23, RNA in situ) PMID:7750489
- Boc: (TS22, RNA in situ) PMID:11891987
- Brwd1: (TS22, RNA in situ) PMID:12466854
- Btg3: (TS22, RNA in situ) PMID:12466854
- C2cd2: (TS22, RNA in situ) PMID:12466854
- Casp8ap2: (TS23, RNA in situ) PMID:21267068
- Cbr1: (TS22, RNA in situ) PMID:12466854
- Cbr3: (TS22, RNA in situ) PMID:12466854
- Ccn2: (TS23, RNA in situ) PMID:21267068
- Cct8: (TS22, RNA in situ) PMID:12466854
- Cfap298: (TS22, RNA in situ) PMID:12466854
- Cfap410 (cilia and flagella associated protein 410): (TS22, RNA in situ) PMID:12466854
- Chaf1b: (TS22, RNA in situ) PMID:12466854
- Cldn14: (TS22, RNA in situ) PMID:12466854
- Clec11a: (TS24, RNA in situ) PMID:15226823
- Clic6: (TS22, RNA in situ) PMID:12466854
- Cmklr1: (TS19, RNA in situ) PMID:9144535
- Cnmd: (TS18, RNA in situ) PMID:10213081
- Col10a1: (TS24, RNA in situ) PMID:7669731; (TS24, RNA in situ) PMID:11230154
- Col13a1: (TS23, RNA in situ) PMID:21267068
- Col1a1: (TS24, RNA in situ) PMID:11230154; (TS22, RNA in situ) PMID:1879363
- Col1a2: (TS23, RNA in situ) PMID:21267068
- Col26a1: (TS23, RNA in situ) PMID:21267068
- Col2a1: (TS26, RNA in situ) PMID:9119111; (TS19, RNA in situ) PMID:11254354; 3 more
- Cryaa: (TS22, RNA in situ) PMID:12466854
- Cstb: (TS22, RNA in situ) PMID:12466854
- Ctdsp2: (TS23, RNA in situ) PMID:21267068
- Ctf1: (TS23, RNA in situ) PMID:8755479
- Cxcl2: (TS22, immunohistochemistry) PMID:11444905
- Cyp3a11: (TS23, RNA in situ) PMID:21267068
- Dclk1: (TS24, RNA in situ) PMID:23918955
- Dkk1 (dickkopf WNT signaling pathway inhibitor 1): (TS20, RNA in situ) PMID:10495270; (TS23, RNA in situ) PMID:10495270
- Dlx3: (TS22, knock-in reporter) PMID:24948010
- Dlx5: (TS23, RNA in situ) PMID:7907794; (TS20, RNA in situ) PMID:7907794
- Dlx6: (TS20, RNA in situ) PMID:7907794
- Dmp1: (TS27, knock-in reporter) PMID:14514755; (TS23, knock-in reporter) PMID:14514755; 1 more
- Dvl3: (TS26, western) PMID:39417621
- Dync1i1: (TS21, RNA in situ) PMID:10049579
- Dyrk1a: (TS22, RNA in situ) PMID:12466854
- Dzip1: (TS23, RNA in situ) PMID:21267068
- Efemp1: (TS21, RNA in situ) PMID:12915309; (TS16, RNA in situ) PMID:12915309; 1 more
- Emilin1: (TS21, RNA in situ) PMID:12475644
- Emx2: (TS19, RNA in situ) PMID:11254354
- Enpp2: (TS24, RNA in situ) PMID:10473125; (TS20, RNA in situ) PMID:10473125; 2 more
- Epha4: (TS18, immunohistochemistry) PMID:14516691
- Eps15: (TS22, immunohistochemistry) PMID:10906484
- Eps15l1 (EGFR pathway substrate 15-like 1): (TS20, immunohistochemistry) PMID:10906484; (TS22, immunohistochemistry) PMID:10906484
- Erg (ETS transcription factor): (TS22, RNA in situ) PMID:12466854
- Ets2: (TS22, RNA in situ) PMID:12466854
- Eva1c: (TS22, RNA in situ) PMID:12466854
- Ext1: (TS24, RNA in situ) PMID:10878610
- Ext2: (TS24, RNA in situ) PMID:10878610
- F13a1: (TS26, immunohistochemistry) PMID:12038633
- Fat1: (TS19, RNA in situ) PMID:10741417
- Fdft1: (TS23, RNA in situ) PMID:21267068
- Fgf17: (TS24, RNA in situ) PMID:10381577
- Fgf18: (TS22, RNA in situ) PMID:16123981
- Fgf8: (TS24, RNA in situ) PMID:10381577
- Fgfr3: (TS26, RNA in situ) PMID:9032024; (TS22, RNA in situ) PMID:16123981
- Fkbp10: (TS21, knock-in reporter) PMID:24777781; (TS23, knock-in reporter) PMID:24777781
- Fli1: (TS22, RNA in situ) PMID:12466854
- Flnb: (TS21, knock-in reporter) PMID:17635842; (TS22, knock-in reporter) PMID:17635842
- Fn1: (TS17, immunohistochemistry) PMID:8937746
- Foxa2 (forkhead box A2): (TS23, immunohistochemistry) PMID:15567715; (TS26, immunohistochemistry) PMID:15567715
- Foxa3: (TS20, RNA in situ) PMID:8187630; (TS21, RNA in situ) PMID:8187630; 2 more
- Foxc1: (TS20, knock-in reporter) PMID:9635428; (TS17, knock-in reporter) PMID:9635428
- Foxj2: (TS22, RNA in situ) PMID:11025217
- Fst: (TS20, RNA in situ) PMID:7821227
- Fstl1: (TS23, RNA in situ) PMID:21267068
- Gabpa (GA repeat binding protein, alpha): (TS22, RNA in situ) PMID:12466854
- Galnt1: (TS20, RT-PCR) PMID:25107907; (TS26, RT-PCR) PMID:25107907; 2 more
- Galnt10: (TS26, RT-PCR) PMID:25107907; (TS24, RT-PCR) PMID:25107907; 2 more
- Galnt11: (TS26, RT-PCR) PMID:25107907; (TS20, RT-PCR) PMID:25107907; 2 more
- Galnt12: (TS24, RT-PCR) PMID:25107907; (TS20, RT-PCR) PMID:25107907; 2 more
- Galnt13: (TS20, RT-PCR) PMID:25107907; (TS21, RT-PCR) PMID:25107907; 2 more
- Galnt14: (TS26, RT-PCR) PMID:25107907; (TS24, RT-PCR) PMID:25107907; 2 more
- Galnt2: (TS24, RT-PCR) PMID:25107907; (TS26, RT-PCR) PMID:25107907; 2 more
- Galnt3: (TS21, RT-PCR) PMID:25107907; (TS20, RT-PCR) PMID:25107907; 2 more
- Galnt4: (TS20, RT-PCR) PMID:25107907; (TS21, RT-PCR) PMID:25107907; 2 more
- Galnt5: (TS21, RT-PCR) PMID:25107907; (TS26, RT-PCR) PMID:25107907; 2 more
- Galnt6: (TS24, RT-PCR) PMID:25107907; (TS26, RT-PCR) PMID:25107907; 2 more
- Galnt7: (TS26, RT-PCR) PMID:25107907; (TS24, RT-PCR) PMID:25107907; 2 more
- Gas2: (TS23, RNA in situ) PMID:21267068
- Gba1: (TS26, RNA in situ) PMID:11749048; (TS22, RNA in situ) PMID:11749048; 1 more
- Gdf3: (TS22, RNA in situ) PMID:1480182
- Gdf5: (TS23, RNA in situ) PMID:21267068
- Get1: (TS22, RNA in situ) PMID:12466854
- Glmn: (TS22, RNA in situ) PMID:15053987
- Gnpnat1: (TS24, RNA in situ) PMID:10777580
- Gpc3: (TS23, RNA in situ) PMID:21267068
- Gpld1: (TS25, immunohistochemistry) PMID:15946906
- Gpx7: (TS23, RNA in situ) PMID:21267068
- Gpx8: (TS23, RNA in situ) PMID:21267068
- Gramd1a: (TS23, RNA in situ) PMID:21267068
- Grb10: (TS23, RNA in situ) PMID:21267068
- Grn: (TS27, immunohistochemistry) PMID:20124436; (TS25, immunohistochemistry) PMID:20124436; 1 more
- Gtf2ird1: (TS19, immunohistochemistry) PMID:12971990; (TS17, immunohistochemistry) PMID:12971990
- H2ac19: (TS23, RNA in situ) PMID:21267068
- Hectd1: (TS28, knock-in reporter) PMID:31301385
- Hey1: (TS23, RNA in situ) PMID:10588864
- Hmga2: (TS20, RNA in situ) PMID:9824208
- Hmgn1: (TS22, RNA in situ) PMID:12466854
- Hoxb9: (TS19, RNA in situ) PMID:11566859; (TS15, RNA in situ) PMID:11566859
- Hoxc6 (homeobox C6): (TS18, RNA in situ) PMID:11254354
- Htra1: (TS26, immunohistochemistry) PMID:15557215
- Hunk: (TS22, RNA in situ) PMID:12466854
- Ifnar1 (interferon (alpha and beta) receptor 1): (TS22, RNA in situ) PMID:12466854
- Ifnar2: (TS22, RNA in situ) PMID:12466854
- Ifngr2: (TS22, RNA in situ) PMID:12466854
- Igf2: (TS26, RNA in situ) PMID:11139285
- Ihh: (TS20, RNA in situ) PMID:14623238
- Il10rb: (TS22, RNA in situ) PMID:12466854
- Il11ra1 (interleukin 11 receptor subunit alpha 1): (TS23, RNA in situ) PMID:21267068
- Il11ra2 (interleukin 11 receptor subunit alpha 2): (TS23, RNA in situ) PMID:21267068; (TS23, RNA in situ) PMID:7813775; 1 more
- Inhba: (TS20, RNA in situ) PMID:7821227
- Itga2: (TS23, RNA in situ) PMID:7521231
- Jam2: (TS22, RNA in situ) PMID:12466854
- Krtap11-1: (TS22, RNA in situ) PMID:12466854
- Lepr: (TS20, RNA in situ) PMID:10711499
- Lgals1 (lectin, galactose binding, soluble 1): (TS23, RNA in situ) PMID:21267068
- Lgals3: (TS23, RNA in situ) PMID:7655085; (TS22, RNA in situ) PMID:7655085
- Lss: (TS22, RNA in situ) PMID:12466854
- Maob: (TS19, RNA in situ) PMID:12900932
- Mcm3ap (minichromosome maintenance complex component 3 associated protein): (TS22, RNA in situ) PMID:12466854
- Mcm5: (TS23, RNA in situ) PMID:21267068
- Memo1: (TS22, RNA in situ) PMID:12466854
- Mettl8 (methyltransferase 8, methylcytidine): (TS23, RNA in situ) PMID:21267068
- Mfap2 (microfibrillar-associated protein 2): (TS23, RNA in situ) PMID:21267068
- Mmp11: (TS24, RNA in situ) PMID:7743938
- Mmp13: (TS24, RNA in situ) PMID:7669731
- Mmp9: (TS24, RT-PCR) PMID:11804779; (TS26, RT-PCR) PMID:11804779
- Morc3: (TS22, RNA in situ) PMID:12466854
- Msrb3: (TS23, RNA in situ) PMID:21267068
- Msx1: (TS19, RNA in situ) PMID:1685989; (TS17, RNA in situ) PMID:1685989
- Msx2: (TS17, RNA in situ) PMID:9256341
- Mtss2: (TS20, RNA in situ) PMID:18413296
- Mybl2: (TS23, RNA in situ) PMID:21267068
- Myh10: (TS23, RNA in situ) PMID:21267068
- Nbl1: (TS23, RNA in situ) PMID:21267068
- Nde1: (TS23, RNA in situ) PMID:21267068
- Ndufv3: (TS22, RNA in situ) PMID:12466854
- Ninj1: (TS23, RNA in situ) PMID:21267068
- Nnat: (TS24, RNA in situ) PMID:15226823
- Notch2: (TS23, RNA in situ) PMID:21267068
- Npnt (nephronectin): (TS23, RNA in situ) PMID:19944102
- Nxn: (TS23, RNA in situ) PMID:21267068
- Ofcc1: (TS22, RNA in situ) PMID:19766735
- Olfml3: (TS23, RNA in situ) PMID:21267068
- Ostm1: (TS23, RNA in situ) PMID:12627228; (TS20, RNA in situ) PMID:12627228
- Papss2: (TS19, RNA in situ) PMID:17436279; (TS20, RNA in situ) PMID:17436279
- Paxbp1: (TS22, RNA in situ) PMID:12466854
- Pbx3: (TS22, RNA in situ) PMID:16434237
- Pcolce: (TS23, RNA in situ) PMID:12393877; (TS21, RNA in situ) PMID:12393877
- Pcolce2: (TS23, RNA in situ) PMID:12393877; (TS21, RNA in situ) PMID:12393877
- Pfkl: (TS22, RNA in situ) PMID:17626619
- Pgam2: (TS22, RNA in situ) PMID:17626619
- Phpt1: (TS22, immunohistochemistry) PMID:19396692
- Pias2 (protein inhibitor of activated STAT 2): (TS17, RNA in situ) PMID:9256341
- Pias3: (TS24, RNA in situ) PMID:15226823
- Pif1: (TS23, RNA in situ) PMID:21267068
- Pknox1: (TS22, RNA in situ) PMID:12466854
- Plod1: (TS23, RNA in situ) PMID:21267068
- Pofut2: (TS22, RNA in situ) PMID:12466854
- Ppm1f: (TS23, RNA in situ) PMID:21267068
- Prrx1: (TS19, knock-in reporter) PMID:9876178
- Psmg1 (proteasome (prosome, macropain) assembly chaperone 1): (TS22, RNA in situ) PMID:12466854
- Pth1r: (TS20, RNA in situ) PMID:7524627; (TS19, RNA in situ) PMID:7524627; 3 more
- Pthlh: (TS20, RNA in situ) PMID:8840192; (TS24, knock-in reporter) PMID:16355280
- Ptprv: (TS24, RNA in situ) PMID:15042706; (TS22, immunohistochemistry) PMID:15042706
- Pttg1ip: (TS22, RNA in situ) PMID:12466854
- Pwp2: (TS22, RNA in situ) PMID:12466854
- Rarg: (TS21, RNA in situ) PMID:2161730; (TS21, RNA in situ) PMID:10842077
- Rb1cc1: (TS25, immunohistochemistry) PMID:15375585; (TS19, immunohistochemistry) PMID:15375585
- Rcan1: (TS22, RNA in situ) PMID:12466854
- Rcn1 (reticulocalbin 1): (TS23, RNA in situ) PMID:21267068
- Rhobtb3: (TS23, RNA in situ) PMID:21267068
- Ripply3: (TS22, RNA in situ) PMID:12466854
- Rspo1: (TS23, RNA in situ) PMID:17035101; (TS25, RNA in situ) PMID:17035101
- Rspo2: (TS23, RNA in situ) PMID:17035101; (TS25, RNA in situ) PMID:17035101
- Rspo3: (TS23, RNA in situ) PMID:17035101; (TS25, RNA in situ) PMID:17035101
- Rspo4: (TS23, RNA in situ) PMID:17035101; (TS25, RNA in situ) PMID:17035101
- Runx1: (TS22, RNA in situ) PMID:12466854
- Runx2: (TS24, RNA in situ) PMID:11230154; (TS24, RNA in situ) PMID:9182762; 3 more
- S100b: (TS22, RNA in situ) PMID:12466854
- Sar1a: (TS23, RNA in situ) PMID:21267068
- Scaf4: (TS22, RNA in situ) PMID:12466854
- Scx: (TS20, RNA in situ) PMID:12168674
- Sdr42e1: (TS23, RNA in situ) PMID:21267068
- Serpinf1: (TS23, RNA in situ) PMID:21267068; (TS20, RNA in situ) PMID:15020256
- Setd4: (TS22, RNA in situ) PMID:12466854
- Sfi1: (TS23, RNA in situ) PMID:21267068
- Shc1: (TS24, immunohistochemistry) PMID:21117147
- Shc2: (TS24, immunohistochemistry) PMID:21117147
- Shc3: (TS24, immunohistochemistry) PMID:21117147
- Shc4: (TS24, immunohistochemistry) PMID:21117147; (TS22, immunohistochemistry) PMID:21117147; 1 more
- Sike1: (TS25, western) PMID:39417621
- Sim2 (single-minded family bHLH transcription factor 2): (TS17, RNA in situ) PMID:8661115; (TS22, RNA in situ) PMID:12466854
- Skida1: (TS23, RNA in situ) PMID:21267068
- Slbp: (TS23, RNA in situ) PMID:21267068
- Slc19a1: (TS22, RNA in situ) PMID:12466854
- Slc25a39: (TS23, RNA in situ) PMID:21267068
- Slc26a2: (TS23, RNA in situ) PMID:21267068
- Slmap: (TS25, western) PMID:39417621
- Slx9: (TS22, RNA in situ) PMID:12466854
- Smarcad1 (SNF2 related chromatin remodeling ATPase with DExD box 1): (TS23, knock-in reporter) PMID:1489724; (TS20, RNA in situ) PMID:1489724; 3 more
- Smim11: (TS22, RNA in situ) PMID:12466854
- Sned1 (sushi, nidogen and EGF-like domains 1): (TS22, RNA in situ) PMID:15162516
- Sod1 (superoxide dismutase 1, soluble): (TS24, immunohistochemistry) PMID:18716442; (TS23, immunohistochemistry) PMID:18716442; 4 more
- Sod2: (TS25, RNA in situ) PMID:21710439; (TS21, RNA in situ) PMID:21710439; 10 more
- Sod3: (TS25, RNA in situ) PMID:21156216; (TS23, RNA in situ) PMID:21156216; 3 more
- Son: (TS22, RNA in situ) PMID:12466854
- Sost: (TS23, RNA in situ) PMID:14633986
- Sox9: (TS20, RNA in situ) PMID:7704017; (TS20, RNA in situ) PMID:12168674; 2 more
- Spatc1l (spermatogenesis and centriole associated 1 like): (TS22, RNA in situ) PMID:12466854
- Spp1: (TS23, RNA in situ) PMID:3339096
- Strn4: (TS23, RNA in situ) PMID:21267068
- Sulf2: (TS21, knock-in reporter) PMID:17116694; (TS22, RNA in situ) PMID:18213582
- Tead2: (TS23, RNA in situ) PMID:21267068
- Tgfb1: (TS22, immunohistochemistry) PMID:9724050; (TS24, immunohistochemistry) PMID:9724050; 7 more
- Tgfb2 (transforming growth factor, beta 2): (TS21, immunohistochemistry) PMID:1955457; (TS24, immunohistochemistry) PMID:1955457; 3 more
- Tgfb3: (TS24, immunohistochemistry) PMID:1955457; (TS25, immunohistochemistry) PMID:1955457; 4 more
- Tgfbi: (TS21, RNA in situ) PMID:12963107; (TS22, RNA in situ) PMID:12963107; 2 more
- Tgm3: (TS21, RT-PCR) PMID:15740639; (TS23, RT-PCR) PMID:15740639; 4 more
- Thbd: (TS23, RNA in situ) PMID:21267068
- Timp1: (TS21, RNA in situ) PMID:7693055; (TS25, RNA in situ) PMID:2120112; 2 more
- Tln1: (TS23, RNA in situ) PMID:21267068
- Tmprss15: (TS22, RNA in situ) PMID:12466854
- Tmprss3: (TS22, RNA in situ) PMID:12466854
- Tmsb10: (TS15, RNA in situ) PMID:8925915
- Tnc (tenascin C): (TS25, immunohistochemistry) PMID:8601035; (TS20, immunohistochemistry) PMID:8601035
- Tob1 (transducer of ErbB-2.1): (TS22, RNA in situ) PMID:11163184
- Trpm2: (TS22, RNA in situ) PMID:12466854
- Tsnax: (TS23, RNA in situ) PMID:21267068
- Tspyl2: (TS24, immunohistochemistry) PMID:12619135
- Ttc3: (TS22, RNA in situ) PMID:10473140
- Twist1: (TS17, RNA in situ) PMID:8573722
- Txn1: (TS23, RNA in situ) PMID:21267068
- Ubash3a: (TS22, RNA in situ) PMID:12466854
- Ucma: (TS28, knock-in reporter) PMID:22155508; (TS27, knock-in reporter) PMID:22155508; 1 more
- Urb1: (TS22, RNA in situ) PMID:12466854
- Vasn: (TS21, knock-in reporter) PMID:22426063; (TS20, knock-in reporter) PMID:22426063; 2 more
- Vps26c: (TS22, RNA in situ) PMID:12466854
- Wls: (TS22, RNA in situ) PMID:20549736; (TS21, RNA in situ) PMID:20549736
- Wnk1: (TS23, RNA in situ) PMID:21267068
- Wwox: (TS25, immunohistochemistry) PMID:15026124
- Xbp1: (TS20, RNA in situ) PMID:7693055; (TS19, RNA in situ) PMID:7693055; 1 more
- Zfp422: (TS23, RNA in situ) PMID:21267068
- Zic3: (TS24, RNA in situ) PMID:15226823

Structure: skeleton
Identifier: EMAPA:17213
Parent terms: part of skeletal system
Child terms with annotated genes: axial skeleton (2232); cranium (2063); thoracic segment skeleton (1280); pelvic girdle skeleton (266); tail skeleton (202); appendicular skeleton (2015); bone (3733); jaw skeleton (898); long bone (1449)
